Organism: Homo sapiens
Source: Enrichr library Rare Diseases AutoRIF ARCHS4 Predictions
Set type: genes associated with a disease
Resource: https://amp.pharm.mssm.edu/geneshot/

Genes (200):
ABLIM2, ABRA, AC013461.1, ACHE, ACO2, ACTA1, ACTN2, ACTN3, ADPRHL1, ADSS1, AGL, ALPK3, AMPD1, ANKRD2, ANKRD23, APOBEC2, ART1, ASB10, ASB2, ASB5, ATP1B4, ATP2A1, ATP2A2, BIN1, C10orf71,
CA3, CACNA1S, CACNB1, CACNG1, CALML6, CAND2, CAP2, CASQ1, CAVIN4, CFL2, CH17-472G23.4, CHRND, CKM, CKMT2, CLCN1, CLIC5, CMYA5, COQ8A, CORO6, COX6A2, CRAT, CSRP3, CYB5R1, DCAF6, DES,
DHRS7C, DUSP13B, DUSP29, DVL1, EEF1A2, ENO3, FBP2, FBXO40, FHL1, FHL3, FITM1, FXYD1, FYCO1, GAMT, GPD1L, GYS1, HHATL, HJV, HSPB2, HSPB2-C11orf52, HSPB6, HSPB8, JPH1, JPH2, KCNJ12,
KIF13A, KIF1C, KLHL31, KLHL38, KLHL40, KLHL41, LDB3, LDHD, LMOD2, LRRC14B, LRRC2, LRRC20, LRRC39, MACROD1, MAP4, MB, MFN2, MSS51, MYADML2, MYBPC1, MYBPC2, MYF6, MYH1, MYH2, MYH8,
MYL1, MYL11, MYLK2, MYO18A, MYO18B, MYOM1, MYOM2, MYOM3, MYOT, MYOZ1, MYOZ3, MYPN, NEB, NFE2L1, NFIX, NRAP, NT5C1A, OBSCN, OGDH, OPTN, PACSIN3, PDE4DIP, PDLIM3, PEBP4, PERM1,
PFKFB1, PFKM, PGAM2, PGM1, PHKA1, PLPP7, PPDPFL, PPP1R3A, PPP1R3C, PRKACA, PRKAG3, PROB1, PTP4A3, PYGM, RBM24, RP11-766F14.2, RPL3L, RPL7P3, RTN2, RUSC2, RYR1, SCN1B, SCN4A, SEMA6C, SETD7,
SGCA, SGCG, SH3BGR, SHISA4, SLC20A2, SLC25A4, SLN, SMCO1, SMPX, SMTNL1, SMTNL2, SMYD1, SNTA1, SPEG, SRL, SRPK3, STAC3, STBD1, STYXL2, SVIL, SYNM, SYNPO, SYNPO2L, SYPL2, TACC2,
TCAP, TCEA3, TMEM38A, TMEM52, TMOD4, TNNC1, TNNC2, TNNI1, TNNI2, TNNT1, TNNT3, TPM2, TRDN, TRIM54, TTN, TXLNB, UCP3, UNC45B, USP13, VGLL2, WI2-1896O14.1, XIRP2, YBX3, YIPF7, ZBTB47

Set: Freeman Sheldon syndrome
